autosomal dominant nonsyndromic deafness 7
Mus musculus, Alliance of Genome Resources disease annotations

An autosomal dominant nonsyndromic deafness that is characterized by progressive high-tone hearing loss and has material basis in variation in the chromosome region 1q21-q23.

Identifier: DOID:0110591
Synonyms: autosomal dominant deafness 7; AUTOSOMAL DOMINANT NONSYNDROMIC HEARING LOSS 7; DFNA7; LMX1A-RELATED CONDITION; LMX1A-RELATED DISORDERS
Parent terms: is a autosomal dominant nonsyndromic deafness
Evidence codes: IEA electronic annotation

Associated genes (1):
- Lmx1a (LIM homeobox transcription factor 1 alpha): implicated via orthology, IEA based on LMX1A (Hsa)
